Transcription factor: MYB (MYB proto-oncogene, transcription factor)
Species: Homo sapiens
Database: ChEA3 tissue library, brain
Content: genes co-expressed with the factor in samples of this tissue

Co-expressed genes (300):
ART3, UNC93A, KRT33A, SCNN1B, S100A7, TLX1, PGLYRP4, MSLN, MSLNL, AQP5, EHF, COL9A1, CAPS, OBP2B, BSPRY, KRTAP3-2, AZGP1, NECTIN4, CLEC4F, ALDH3B2, ELF3, ODF4, MPZ, IRX4, MFSD6L,
LCN2, SYT8, SDR42E1, LACRT, PROM2, KLK5, UHRF1, TJP3, SIX2, OBP2A, KRT25, ILF2, CASP2, FANCD2, TTC39A, RP11-156G14.6, CRACR2B, ZNF99, H3-3B, GLYATL1P2, SMC3, GSDMA, PRR15L, IGHV1OR15-1, RP11-294C11.4,
KCNN4, HELLS, PTPN7, EVPL, CTD-2116N17.1, MTATP6P15, RP11-69L16.6, ATP6V1B1, CKS2, CDCA7, HMGN2, CDKAL1, AC003958.1, KRT41P, CLDN4, CALML5, RP11-307A17.2, KRT15, C11orf86, TLK1, BRIP1, CTCFL, MARCKSL1P2, H2AZ1, HMGB1,
SRSF7, RP11-761N21.2, FAM86GP, CD207, TMEM236, CHP2, TOB1, CABP4, KRT73, KRTAP13-4, IYD, BPIFA2, HMGB2, C6orf132, TMEM154, GTSF1, HSD17B2, BLM, NANOG, ARID2, USHBP1, NUP107, FCRL2, AC234582.2, EPCAM,
LLGL2, NVL, AC093162.5, XRCC5, NUSAP1, IGHV5-78, DMRTA2, PKP1, RBL1, RP11-286N22.8, FCAR, TNFRSF9, ACOXL, ANKLE1, GGT6, CTC-359D24.3, RANBP17, CLSPN, KRT23, ARSH, RP11-646I6.3, FANCB, ZNF969P, RAD51AP1, PRDM14,
HAMP, RP11-155G15.3, PTBP2, PLIN5, OR8X1P, PCLAF, OR1L6, SRSF3, SERPINA10, STMND1, SCIN, HMGXB4, EXOSC8, SYNE2, CRYBG1, LDHC, LINC02898, NASP, PDE6A, RP11-357G3.2, NCMAP, CNOT9, GFI1B, SMC4, CCDC138,
TRIM29, HMGA2, AC005176.2, RP11-52B19.1, CAMP, TCF23, IQGAP3, DTL, TTC34, CCT6A3P, ANP32E, KLK9, ORC6, RRM1, GLYATL1P1, CASP14, MEFV, CCL28, SH2D3A, RP1-217P22.2, MMS22L, RDH16, TTC39C, ZBTB8B, UGT1A1,
TACSTD2, AZGP1P1, CEP162, CTD-2026D20.3, SPC25, OR7D2, ZNF738, SRSF10, GLI3, AP006285.1, AP006285.2, RBMX, KLK8, SET, RAD52, TRIM73, GLYATL1, ZNF665, DNMT1, PSORS1C2, CFAP107, IQANK1, EZH2, HLA-DRB9, RP3-449O17.1,
C5AR2, KCNK6, TFAP2C, TEX35, CTD-2311M21.2, EFCAB3, IKZF3, UBE2T, ALPK1, PITX1, ERVMER34-1, MAGEB4, PAXBP1, CTC-209L16.1, ACSM2B, EIF3EP2, STON2, OR7E99P, PDZK1IP1, CHRNA7, TRIM38, CTD-2521M24.13, ZNF766, S100A14, KRTAP10-6,
GJC1, AC006042.8, G6PC1, KLC3, DACH1, CHD7, FIGLA, GS1-594A7.5, QTRT2, TMEM184A, SACK1F, BAZ1A, CATSPERG, RP11-343H5.4, CLCN3P1, PARP15, CFAP69, UGT2A1, KRT19, CCT8, PRSS22, RP11-333E13.4, LDHAL6CP, TBC1D3P1, PLEKHS1,
MGP, FER1L5, KIF22, BICDL2, RPL21P28, TDRD5, CTD-2206N4.4, DCD, MCM3, SLC25A45, BCL11A, TPTEP1, MTF2, CENPM, NOP58, CTD-2554C21.2, AC013267.1, THRAP3, ACTG1P9, LBR, FCN1, E2F2, NDC80, EYA3, MSANTD1,
TMPRSS11B, SCNN1G, TTF2, MIXL1, SLC5A1, ARHGAP11B, AC010287.1, PTGIR, MAD2L1, LAD1, YBX2, WDHD1, ZNF716, KRTAP1-4, DNAJB13, IMPA2, KNSTRN, ZNF548, MTND4P30, CTPS1, PRLR, MELK, TDRD12, NR5A1, METTL17
